Organism: Homo sapiens
Source: Gene Ontology annotations
Aspect: molecular function
Evidence codes: EXP inferred from experiment; IBA biological aspect of ancestor; IDA direct assay; IEA electronic annotation; IMP mutant phenotype; TAS traceable author statement

Genes annotated directly (7):
- PLPP1: enables, EXP PMID:17379599; IDA PMID:9705349; TAS; IEA
- PLPP2: enables, IDA PMID:9705349; TAS; IEA
- PLPP3: enables, EXP PMID:27694435; IDA PMID:9305923; IDA PMID:9705349; TAS; 2 more
- PLPP6: enables, IDA PMID:20110354; IBA
- PLPP7: enables, IBA
- SGPP1: enables, EXP PMID:12815058; IDA PMID:16782891; TAS; IBA; 1 more
- SGPP2: enables, IDA PMID:12411432; IMP PMID:27059959; EXP PMID:31916624; TAS; 2 more

GO term: sphingosine-1-phosphate phosphatase activity
Catalysis of the reaction: sphingosine 1-phosphate + H2O = sphingosine + phosphate.
Identifier: GO:0042392
Synonyms: sphingosine-1-phosphate phosphohydrolase activity; SPP phosphatase activity; SPPase activity
Parent terms: is a lipid phosphatase activity
